# Decreased Tidal Volume MP:0005586

Organism: Mus musculus
Source: Enrichr library MGI Mammalian Phenotype Level 4 2024
Set type: genes associated with a phenotype
Resource: http://www.informatics.jax.org/

Genes (10):
- Ache (acetylcholinesterase)
- Cdh26 (cadherin-like 26)
- Cisd2 (CDGSH iron sulfur domain 2)
- Eya3 (EYA transcriptional coactivator and phosphatase 3)
- Hopx (HOP homeobox)
- Kl (klotho)
- Pitx3 (paired-like homeodomain transcription factor 3)
- Pnck (pregnancy upregulated non-ubiquitously expressed CaM kinase)
- Unc119b (unc-119 lipid binding chaperone B)
- Zscan10 (zinc finger and SCAN domain containing 10)
